Organism: Gallus gallus
Source: miRDB v6.0
Method: targets predicted by MirTarget, scored from 50 to 100; a score above 80 is most likely real

Predicted targets, score 80 to 90 (67):
- ARHGAP45 (Rho GTPase activating protein 45)
- GLCCI1 (glucocorticoid induced 1)
- PRKCE (protein kinase C epsilon)
- CABIN1 (calcineurin binding protein 1)
- SKI (SKI proto-oncogene)
- MFSD4B (major facilitator superfamily domain containing 4B)
- SREK1 (splicing regulatory glutamic acid and lysine rich protein 1)
- RAB8A (RAB8A, member RAS oncogene family)
- SVIL (supervillin)
- PSMC3IP (PSMC3 interacting protein)
- SH3BP2 (SH3 domain binding protein 2)
- OVALY (ovalbumin-related protein Y (SERPINB14B))
- ASIC5 (acid sensing ion channel subunit family member 5)
- RASSF8 (Ras association domain family member 8)
- FGFRL1 (fibroblast growth factor receptor-like 1)
- TNFAIP3 (TNF alpha induced protein 3)
- SV2C (synaptic vesicle glycoprotein 2C)
- CNTN5 (contactin 5)
- PDLIM5 (PDZ and LIM domain 5)
- TOM1L1 (target of myb1 like 1 membrane trafficking protein)
- WDFY3 (WD repeat and FYVE domain containing 3)
- KCNB2 (potassium voltage-gated channel subfamily B member 2)
- SEMA5B (semaphorin 5B)
- SRPK2 (SRSF protein kinase 2)
- PAK6 (p21 (RAC1) activated kinase 6)
- VPS50 (VPS50 subunit of EARP/GARPII complex)
- SGK3 (serum/glucocorticoid regulated kinase family, member 3)
- KLHL28 (kelch like family member 28)
- SLC1A3 (solute carrier family 1 member 3)
- CLTA (clathrin light chain A)
- ABHD2 (abhydrolase domain containing 2)
- TEAD1 (TEA domain transcription factor 1)
- NAT8L (N-acetyltransferase 8 like)
- MARCHF3 (membrane associated ring-CH-type finger 3)
- DDX3X (DEAD-box helicase 3X)
- TDRD15 (tudor domain containing 15)
- KDELC2 (KDEL motif containing 2)
- RORA (RAR related orphan receptor A)
- CACNA1C (calcium voltage-gated channel subunit alpha1 C)
- UBE2V2 (ubiquitin conjugating enzyme E2 V2)
- TRAPPC8 (trafficking protein particle complex 8)
- SCN8A (sodium voltage-gated channel alpha subunit 8)
- PHF12 (PHD finger protein 12)
- HIPK2 (homeodomain interacting protein kinase 2)
- TRABD2B (TraB domain containing 2B)
- DESI2 (desumoylating isopeptidase 2)
- FRRS1L (ferric chelate reductase 1 like)
- FAM107B (family with sequence similarity 107 member B)
- TOMM34 (translocase of outer mitochondrial membrane 34)
- RPS6KA6 (ribosomal protein S6 kinase A6)
- CLUH (clustered mitochondria homolog)
- RSPRY1 (ring finger and SPRY domain containing 1)
- LPP (LIM domain containing preferred translocation partner in lipoma)
- METTL9 (methyltransferase like 9)
- LLPH (LLP homolog, long-term synaptic facilitation factor)
- HPS3 (HPS3, biogenesis of lysosomal organelles complex 2 subunit 1)
- ATP6V1B2 (ATPase H+ transporting V1 subunit B2)
- CEMIP (cell migration inducing hyaluronan binding protein)
- SEMA3A (semaphorin 3A)
- EEF1A1 (eukaryotic translation elongation factor 1 alpha 1)
- RIT1 (Ras like without CAAX 1)
- GSTCD (glutathione S-transferase C-terminal domain containing)
- PPEF2 (protein phosphatase with EF-hand domain 2)
- ALDH7A1 (aldehyde dehydrogenase 7 family member A1)
- CPT1A (carnitine palmitoyltransferase 1A)
- OSBP2 (oxysterol binding protein 2)
- MYRFL (myelin regulatory factor like)

Predicted targets, score 90 to 100 (28):
ADD3, ARID5B, ATP11C, B3GALT2, CDR2L, CERK, CHMP2B, CROT, EGFR, HS1BP3, ICK, ITGA4, KLF4, KLHL34, LRRC7, LUC7L3, MAPK8, NCOA3, NOL8, NPC1, PIM1, PIM3, RIC1, SLC25A25, TLCD4,
VSTM2A, YWHAH, ZC3H12C

Transcript models since retired from RefSeq, score 80 or more (86):
NM_001030913, XM_001234280, XM_003641695, XM_003642990, XM_004936887, XM_004936892, XM_004937339, XM_004937516, XM_004937848, XM_004941208, XM_004944058, XM_015275753, XM_015276304, XM_015276310, XM_015276420, XM_015276569, XM_015277866, XM_015278196, XM_015278513, XM_015278514, XM_015278515, XM_015278887, XM_015278888, XM_015278889, XM_015279477,
XM_015279485, XM_015279875, XM_015279889, XM_015280140, XM_015280783, XM_015281394, XM_015282171, XM_015282922, XM_015285341, XM_015285343, XM_015285785, XM_015285786, XM_015285787, XM_015285788, XM_015285789, XM_015286441, XM_015286464, XM_015286473, XM_015286485, XM_015286498, XM_015286507, XM_015286510, XM_015286547, XM_015286558, XM_015286578,
XM_015286581, XM_015286584, XM_015286598, XM_015286607, XM_015286633, XM_015286643, XM_015286652, XM_015286657, XM_015286795, XM_015288121, XM_015288128, XM_015288439, XM_015289467, XM_015290629, XM_015291089, XM_015291090, XM_015291091, XM_015291092, XM_015291093, XM_015291435, XM_015291436, XM_015291438, XM_015291439, XM_015291440, XM_015292038,
XM_015292336, XM_015292337, XM_015293738, XM_015293739, XM_015293979, XM_015299234, XM_015300258, XM_015300259, XM_414478, XM_417506, XM_423762

microRNA: gga-miR-33-5p
